disorganization
Homo sapiens, Harmonizome dataset GeneRIF Biological Term Annotations

Set type: biological term
Association: gene-biological term associations from literature-supported statements describing functions of genes
Measurement: association by literature curation

Genes (27):
- CAPN2 (calpain 2)
- CDH5 (cadherin 5)
- CLDN11 (claudin 11)
- CNR1 (cannabinoid receptor 1)
- COMT (catechol-O-methyltransferase)
- DRD4 (dopamine receptor D4)
- EDNRA (endothelin receptor type A)
- EDNRB (endothelin receptor type B)
- FBLN7 (fibulin 7)
- GJA1 (gap junction protein alpha 1)
- GTPBP10 (GTP binding protein 10)
- HMCN1 (hemicentin 1)
- INPPL1 (inositol polyphosphate phosphatase like 1)
- KSR2 (kinase suppressor of ras 2)
- LALBA (lactalbumin alpha)
- LMNA (lamin A/C)
- MMP2 (matrix metallopeptidase 2)
- MMP9 (matrix metallopeptidase 9)
- MTG2 (mitochondrial ribosome associated GTPase 2)
- ORAI1 (ORAI calcium release-activated calcium modulator 1)
- PPP2CA (protein phosphatase 2 catalytic subunit alpha)
- PPP3CA (protein phosphatase 3 catalytic subunit alpha)
- SEMA3A (semaphorin 3A)
- SLC6A4 (solute carrier family 6 member 4)
- STIM1 (stromal interaction molecule 1)
- TMEM70 (transmembrane protein 70)
- TNC (tenascin C)
